# Familial hyperphosphatemic tumoral calcinosis/Hyperphosphatemic hyperostosis syndrome

Organism: Homo sapiens
Source: Orphanet rare diseases and associated genes

A rare autosomal recessive disorder characterized by the occurrence of cutaneous and subcutaneous calcified masses, usually adjacent to large joints, such as hips, shoulders and elbows. It can occur in the setting of hyperphosphatemia or normophosphatemia, depending on the type of gene mutation involved.

Associated genes (3):
- GALNT3 (polypeptide N-acetylgalactosaminyltransferase 3): disease-causing germline mutation(s) (loss of function), PMID:15133511 PMID:21347749
- KL (klotho): disease-causing germline mutation(s) (loss of function), PMID:17710231 PMID:22142751
- FGF23 (fibroblast growth factor 23): disease-causing germline mutation(s) (loss of function), PMID:15590700 PMID:22142751 PMID:19188744

Identifier: ORPHA:306661
Parent terms: is a Familial tumoral calcinosis; is a Disorder of O-N-acetylgalactosaminylglycan synthesis; is a Congenital disorder of glycosylation with skin involvement
